Organism: Homo sapiens
Source: Rat Genome Database disease ontology annotations
Evidence codes: IAGP association of genotype and phenotype

Genes annotated directly (1):
- PI4KA (phosphatidylinositol 4-kinase alpha): IAGP from ClinVar; IAGP from OMIM; IAGP from ClinVar PMID:25741868

Disease: Gastrointestinal Defects and Immunodeficiency Syndrome 2
A severe autosomal recessive developmental disorder characterized by multiple intestinal atresia apparent soon after birth. Caused by homozygous mutation in the PI4KA gene on chromosome 22q11.
Identifier: DOID:9002810
Synonyms: GIDID2; multiple intestinal atresia with or without leukopenia
Parent terms: is a intestinal atresia; is a Gastrointestinal defects and immunodeficiency syndrome
